Compound: captopril
Species: Homo sapiens
Database: DSigDB
Evidence: approved drug, ChEMBL activity

Targets (2):
- MMP12 (matrix metallopeptidase 12)
- EHMT2 (euchromatic histone lysine methyltransferase 2): Potency 7079.5 nM; Potency 12589.3 nM
